mmu-miR-532-3p
Mus musculus, RegNetwork

Targets (309):
4930544L04Rik, 4931406H21Rik, Abcc5, Abhd14b, Acp7, Adipor1, AI118078, AI661453, Als2, Ambra1, Amer3, Amot, Ankrd52, Ap4b1, Aph1a, Apoa4, App, Arhgap30, Arhgap5, Arhgdib, Arhgef40, Arrb2, Atp2b1, Atp6ap1, Atxn1l,
Atxn2l, B3glct, B4galt2, B4galt5, Baz1b, Bbc3, BC023829, BC051019, Bcl2l2, Bcl7b, Bdkrb2, Bet1l, Brd1, Brsk1, Brwd3, C77370, Cacna1g, Cacna2d1, Camkv, Capn6, Capzb, Ccdc106, Ccdc181, Ccdc97, Ccin,
Ccsap, Cdc6, Cdh2, Cdh20, Cdk16, Chd8, Chst1, Chst12, Chst2, Clcn4, Clint1, Cmas, Cnot12, Cnppd1, Col6a4, Coq5, Crebzf, Crispld2, Ctnna2, Cxcl1, Cyb561d1, Cyc1, Cyp26b1, Cyp4b1, Cyria,
Cyth1, Dcaf6, Dcaf8, Dctn2, Depdc5, Des, Diras2, Dmd, Dmrt3, Dmtf1, Dnah6, Dnmt3l, Dok1, Dtx4, E2f1, Efnb1, Efnb2, Ei24, Eif4g3, Elavl3, Enah, Entrep3, Esrra, Ets1, Fam131b,
Fam168a, Faxc, Fbf1, Fbxl15, Fbxl19, Foxb1, Foxd3, Foxg1, Foxj3, Furin, Fxr2, Gap43, Gdi1, Get3, Gga1, Ggt7, Glp1r, Gm9934, Gnai1, Gnas, Gnl1, Gpbp1, Gpc2, Gpr63, Gramd1a,
Gspt1, Gss, Gtf2a1l, Has3, Hectd1, Hes5, Hmga2, Hnrnpk, Idh1, Ifrd2, Inhbe, Inpp5a, Irf2bp1, Kcnj12, Kcnma1, Kctd8, Kif13a, Kmt2a, Kpna6, L3mbtl3, Larp1, Lats1, Lbh, Letmd1, Lim2,
Limk1, Lpcat3, Lrp2, Lrrc45, Lrrtm3, Ly6f, Lysmd1, Magel2, Mamstr, Map3k5, Mapk10, Mapk8, Mbtps1, Mcf2, Mecp2, Memo1, Mepce, Mpp3, Mtch2, Myo18a, Myo1c, Mypop, Nab2, Nedd8, Neurod2,
Nfib, Nlgn2, Nlk, Npas2, Npas4, Nptn, Nr2f2, Oprm1, Pafah1b1, Parp11, Pbrm1, Pbx2, Pcgf2, Pdap1, Pde1b, Pdzd11, Pecr, Peli3, Pfdn6, Phf8, Pianp, Pias3, Pick1, Piga, Pik3cb,
Pim1, Plekha1, Plet1, Pmepa1, Polr3gl, Pou5f1, Ppy, Procr, Prtg, Prx, Psd, Pspc1, Ptger2, Ptp4a1, Ptp4a3, Ptprk, Ptprt, Rab37, Rab5c, Rab9, Rad23b, Rad54l2, Rai2, Rlf, Rnf123,
Rnf25, Rras, Rsf1, Rtcb, Rundc3b, Sbno1, Scara5, Scn1b, Scyl2, Sec24d, Senp1, Septin11, Septin3, Skida1, Slc20a2, Slc22a17, Slc33a1, Slc39a7, Slc43a1, Smarcd1, Smarcd2, Smg7, Snap23, Snx11, Snx13,
Snx31, Spata21, Srebf2, Srf, Srrm2, St3gal4, Stc1, Stmn4, Stoml1, Sumo1, Sun3, Supt4a, Szrd1, Taf15, Tbkbp1, Tent4b, Tet3, Thop1, Timm17b, Tjp2, Tmem100, Tmem198, Tmem88, Tmsb4x, Tnrc6b,
Trappc10, Trp63, Tspoap1, Ttll6, Tusc2, Ube2d3, Ube2e1, Ube2z, Ubtf, Uhrf2, Usp19, Usp48, Vasp, Vsig8, Wac, Wdr20, Wdr48, Wipf2, Wnt11, Wnt2b, Xpo1, Xpo7, Zbtb2, Zbtb4, Zc3hc1,
Zcchc13, Zcchc2, Zdhhc5, Zfp687, Zfp740, Zfp821, Zpbp2, Zswim4, Zswim8
